Organism: Canis lupus familiaris
Source: Gene Ontology annotations
Aspect: cellular component
Evidence codes: IBA biological aspect of ancestor; IEA electronic annotation

Genes annotated directly (1):
- LSM8 (LSM8 homolog, U6 small nuclear RNA associated): part of, IEA; IBA

Genes annotated directly: part of, IEA (10):
LOC119868623, LOC119864841, LOC119873454, LSM3, LOC119864074, LOC119881738, LOC119871695, LOC119869661, LOC119872045, LSM7

Genes annotated directly: part of, IBA; IEA (5):
A0A8I3NSG4 LSM5 LSM2 LSM6 A0A8I3PWT6

Complexes and other annotated entities (20):
- familiaris (dog) lncRNA (ENSCAFG00845006198.1): part of, IEA
- familiaris (dog) lncRNA (ENSCAFG00000050918.1): part of, IEA
- familiaris (dog) lncRNA (ENSCAFG00845009307.1): part of, IEA
- familiaris (dog) lncRNA (ENSCAFG00000053840.1): part of, IEA
- familiaris (dog) lncRNA (ENSCAFG00845013782.1): part of, IEA
- familiaris (dog) lncRNA (ENSCAFG00845013786.1): part of, IEA
- familiaris (dog) lncRNA (ENSCAFG00000037884.3): part of, IEA
- familiaris (dog) lncRNA (ENSCAFG00000057039.1): part of, IEA
- familiaris (dog) lncRNA (ENSCAFG00000056453.1): part of, IEA
- familiaris (dog) lncRNA (ENSCAFG00000045267.2): part of, IEA
- familiaris (dog) lncRNA (ENSCAFG00845022669.1): part of, IEA
- familiaris (dog) lncRNA (ENSCAFG00000050852.1): part of, IEA
- familiaris (dog) lncRNA (ENSCAFG00845013187.1): part of, IEA
- familiaris (dog) lncRNA (ENSCAFG00845016355.1): part of, IEA
- familiaris (dog) lncRNA (ENSCAFG00845023397.1): part of, IEA
- familiaris (dog) lncRNA (ENSCAFG00000054202.1): part of, IEA
- familiaris (dog) lncRNA (ENSCAFG00845016373.1): part of, IEA
- familiaris (dog) lncRNA (ENSCAFG00000055290.1): part of, IEA
- familiaris (dog) lncRNA (ENSCAFG00000056650.1): part of, IEA
- familiaris (dog) lncRNA (ENSCAFG00845028660.1): part of, IEA

GO term: U6 snRNP
A ribonucleoprotein complex that contains small nuclear RNA U6, the Lsm2-8 heptameric ring complex, as well as several proteins that are unique to the U6 snRNP, most of which remain associated with the U6 snRNA both while the U6 snRNP is free or assembled into the U4/U6 snRNP or into a series of spliceosomal complexes.
Identifier: GO:0005688
Synonyms: snRNP U6
Parent terms: is a spliceosomal snRNP complex
